SCLEROTIORIN
Homo sapiens, Harmonizome dataset DGIdb Drug Targets 2026

Link: https://dgidb.org/results?searchType=drug&searchTerms=SCLEROTIORIN
Set type: drug
Association: protein-drug associations by data aggregation and curation
Measurement: association by data aggregation

Genes (10):
- RAPGEF4 (Rap guanine nucleotide exchange factor 4)
- WRN (WRN RecQ like helicase)
- HSP90AA1 (heat shock protein 90 alpha family class A member 1)
- POLH (DNA polymerase eta)
- PLK1 (polo like kinase 1)
- USP1 (ubiquitin specific peptidase 1)
- POLI (DNA polymerase iota)
- ATXN2 (ataxin 2)
- POLK (DNA polymerase kappa)
- KDM4A (lysine demethylase 4A)
